Benign Neonatal Epilepsy, 1
Rattus norvegicus, Rat Genome Database disease ontology annotations

Identifier: DOID:9006888
Synonyms: Convulsions, Benign Familial Neonatal, 1
Parent terms: is a benign neonatal seizures
Child terms with annotated genes: Benign Familial Neonatal Seizures, 1 (4)
Evidence codes: ISO sequence orthology

Genes annotated directly (1):
- Kcnq2 (potassium voltage-gated channel subfamily Q member 2): ISO from ClinVar PMID:11690625

Further genes annotated to more specific terms (3):
Atp1a3 Nexmif Scn2a
